Organism: Homo sapiens
Source: RegNetwork

Targets (21):
BMP7, BRCA1, DDB1, DLG4, ESR1, ITSN1, KIF3B, KPNA1, LDB1, LDB2, MERTK, MTA1, NHLH1, PITPNB, RBBP8, SEC24D, SMAD9, TCF21, TINAGL1, TSEN15, ZNF675

Regulator: LMO4 (LIM domain only 4)
